Organism: Homo sapiens
Source: miEAA, NPInter mature

microRNAs (2):
hsa-miR-7-2-3p, hsa-miR-1249-3p

microRNA set: RPL26P34
